calcium-dependent protein serine/threonine phosphatase activity (GO:0004723)
Rattus norvegicus, miEAA, GO Annotations indirect mature

microRNAs (1):
rno-miR-499-5p
